# decreased left ventricle systolic pressure

Organism: Mus musculus (genes given as human orthologs)
Source: Harmonizome dataset MPO Gene-Phenotype Associations
Set type: phenotype
Association: gene-phenotype associations from phenotyping studies of knockout mice
Measurement: association by various assays depending on phenotype

decrease in the pressure in the left ventricle as the heart contracts and pumps blood into the arteries (Mammalian Phenotype Ontology, MP_0003822)

Genes (12):
ATP2A2, MAOA, PDLIM5, FGF2, TNNT2, TIMP3, VEGFA, NRG1, ITGB3, MYH6, NDUFS6, DNM1L

Link: http://www.informatics.jax.org/searches/Phat.cgi?id=MP:0003822
